Gene group: Enoyl-coa hydratases (ECH)
Species: Drosophila melanogaster
Database: FlyBase gene groups
Identifier: FBgg0002079
Parent terms: subgroup of Hydro-lyases (HLYA)

Members (7):
Hacd2, Mtpalpha, CG6984, HIPP1, Echs1, Hacd1, Mfe2
